Epispadias
Rattus norvegicus, Rat Genome Database disease ontology annotations

A birth defect due to malformation of the URETHRA in which the urethral opening is above its normal location. In the male, the malformed urethra generally opens on the top or the side of the PENIS, but the urethra can also be open the entire length of the penis. In the female, the malformed urethral opening is often between the CLITORIS and the labia, or in the ABDOMEN.

Identifier: DOID:9000336
Synonyms: Epispadia
Parent terms: is a urethral disease; is a Urogenital Abnormalities
Child terms with annotated genes: bladder exstrophy-epispadias-cloacal exstrophy complex (26)
Evidence codes: ISO sequence orthology

Genes annotated directly (1):
- Rybp (RING1 and YY1 binding protein): ISO from ClinVar PMID:25741868

Further genes annotated to more specific terms (26):
- Bmp10 (bone morphogenetic protein 10)
- Celsr3 (cadherin, EGF LAG seven-pass G-type receptor 3)
- Egfl6 (EGF-like-domain, multiple 6)
- Eif6 (eukaryotic translation initiation factor 6)
- Epha1 (Eph receptor A1)
- Fzd5 (frizzled class receptor 5)
- Ints2 (integrator complex subunit 2)
- Isl1 (ISL LIM homeobox 1)
- Kdm5b (lysine demethylase 5B)
- Kmt5b (lysine methyltransferase 5B)
- Lmo7 (LIM domain 7)
- Lrp10 (LDL receptor related protein 10)
- Lztr1 (leucine zipper like post translational regulator 1)
- Rab23 (RAB23, member RAS oncogene family)
- Rpl4 (ribosomal protein L4)
- Spint3 (serine peptidase inhibitor, Kunitz type, 3)
- Tchhl1 (trichohyalin-like 1)
- Tcp11l1 (t-complex 11 like 1)
- Tmem120b (transmembrane protein 120B)
- Tp63 (tumor protein p63)
- Wdr81 (WD repeat domain 81)
- Wiz (WIZ zinc finger)
- Wnt10a (Wnt family member 10A)
- Wnt11 (Wnt family member 11)
- Wnt6 (Wnt family member 6)
- Wnt7a (Wnt family member 7A)
